Phenotype: Macular crystals
Species: Homo sapiens
Database: Human Phenotype Ontology gene annotations
Description: Crystalline deposits in the macula, located intra-retinally.
Identifier: HP:0030501
Synonyms: Refractile lesions in the macula
Parent terms: is a Yellow/white macular lesion

Genes with this phenotype in their diseases (2):
- ALDH3A2 (aldehyde dehydrogenase 3 family member A2): Sjogren-Larsson syndrome (OMIM:270200, 9/9)
- HGSNAT (heparan-alpha-glucosaminide N-acetyltransferase): retinitis pigmentosa 73 (OMIM:616544, 2/6)
